Organism: Homo sapiens
Source: Blood transcription modules (Li and others, 2014)

Genes (14):
ATF1 BCL2L1 BLTP1 BNIP2 FNDC3A HERC4 MBNL3 RB1 RBM38 RNF6 SLC7A5 SP3 SPAST TSNAX

Module: TBA (M161)
